GO term: calcium-activated cation channel activity
Species: Drosophila melanogaster
Database: Gene Ontology annotations
Description: Enables the transmembrane transfer of an inorganic cation by a channel that opens when a calcium cation has been bound by the channel complex or one of its constituent parts.
Identifier: GO:0005227
Synonyms: calcium activated cation channel activity
Parent terms: is a monoatomic ion-gated channel activity; is a ligand-gated monoatomic cation channel activity
Child terms with annotated genes: calcium-activated potassium channel activity (3)
Aspect: molecular function
Evidence codes: IBA biological aspect of ancestor; IDA direct assay; IEA electronic annotation; IMP mutant phenotype; ISS sequence or structural similarity

Genes annotated directly (4):
- Tmem63 (Transmembrane protein 63): enables, IEA; ISS; IBA
- ppk25 (pickpocket 25): enables, IMP PMID:31629603
- pain (painless): enables, IDA PMID:18829951
- subdued (subdued): enables, IDA PMID:30700552

Further genes annotated to more specific terms (3):
SK slo SLO2
